# galactosylceramidase activity

Organism: Drosophila melanogaster
Source: Gene Ontology annotations
Aspect: molecular function
Evidence codes: IEA electronic annotation

Catalysis of the reaction: D-galactosyl-N-acylsphingosine + H2O = D-galactose + N-acylsphingosine.

Genes annotated directly (1):
- CG9701 (uncharacterized protein): enables, IEA

Identifier: GO:0004336
Parent terms: is a glycosylceramidase activity
